Clostridium cochlearium: curated Gene Ontology annotations
Source: UniProt-GOA
Evidence codes: IPI physical interaction

protein binding (molecular function, GO:0005515)
- glmS (Glutamate mutase sigma subunit): enables, IPI with UniProtKB:P80077 PMID:10467146
- glmE (Glutamate mutase epsilon subunit): enables, IPI with UniProtKB:P80078 PMID:10467146
